FAM20B
Homo sapiens, Enrichr library BioPlex 2017

Set type: proteins that physically interact with the named protein or belong to its complex
Resource: http://bioplex.hms.harvard.edu/

Genes (12):
- CD79B (CD79b molecule)
- LPAR1 (lysophosphatidic acid receptor 1)
- PEX19 (peroxisomal biogenesis factor 19)
- IPPK (inositol-pentakisphosphate 2-kinase)
- ASPHD2 (aspartate beta-hydroxylase domain containing 2)
- DKKL1 (dickkopf like acrosomal protein 1)
- PVR (PVR cell adhesion molecule)
- P2RX4 (purinergic receptor P2X 4)
- CHRNA3 (cholinergic receptor nicotinic alpha 3 subunit)
- GALNT6 (polypeptide N-acetylgalactosaminyltransferase 6)
- SPPL2B (signal peptide peptidase like 2B)
- SCN3B (sodium voltage-gated channel beta subunit 3)
